Factor: STAT5A (signal transducer and activator of transcription 5A) (part 2 of 7)
Species: Homo sapiens
Database: GTRD 20.06
Method: at least one ChIP-seq meta-cluster of the factor in the promoter, -1000 to +100 bp from the transcription start site

Bound genes, continued:
BNIP3P23 BNIP3P26 BNIP3P8 BOC BOD1 BOD1L1 BOD1L2 BOLA1 BOLA3 BOLA3-DT BOP1 BORA BORCS5 BORCS7 BORCS8 BPGM BPHL BPI BPIFA1 BPIFB4 BPIFB9P BPIFC BPNT1 BPNT2 BPTF
BRAF BRAP BRAT1 BRCA1 BRCA2 BRD1 BRD2 BRD3 BRD3OS BRD4 BRD7 BRD8 BRD9 BRDT BRF1 BRF2 BRI3 BRICD5 BRINP2 BRIP1 BRIX1 BRK1 BRME1 BRMS1 BRMS1L
BROX BRPF1 BRPF3 BRSK1 BRSK2 BRWD1 BSCL2 BSDC1 BSG BSPH1 BST1 BST2 BSX BTAF1 BTBD1 BTBD10 BTBD19 BTBD2 BTBD3 BTBD7 BTBD8 BTBD9 BTD BTF3 BTG1
BTG2 BTG2-DT BTG3 BTG3-AS1 BTK BTN2A2 BTN3A1 BTN3A2 BTNL12P BTNL2 BTNL9 BTRC BUB1 BUB1B BUB3 BUD13 BUD13-DT BUD23 BUD31 BX248415.1 BX284656.1 BX284656.2 BX284668.6 BX323046.1 BX640514.1
BYSL BZW1 BZW1-AS1 BZW2 C10orf105 C10orf143 C10orf67 C10orf67-AS1 C10orf88 C10orf90 C10orf95-AS1 C11orf21 C11orf24 C11orf42 C11orf58 C11orf65 C11orf68 C11orf71 C11orf91 C11orf96 C11orf97 C11orf98 C12orf42 C12orf43 C12orf56
C12orf57 C12orf60 C12orf71 C12orf75 C12orf75-AS1 C12orf76 C13orf46 C14orf119 C14orf132 C14orf93 C15orf40 C15orf61 C15orf62 C16orf46 C16orf54 C16orf86 C16orf89 C16orf95 C16orf95-DT C17orf100 C17orf107 C17orf113 C17orf114 C17orf58 C17orf67
C17orf75 C18orf32 C18orf54 C19orf12 C19orf25 C19orf38 C19orf44 C19orf47 C19orf48P C19orf53 C19orf73 C19orf81 C1D C1GALT1 C1GALT1C1 C1orf105 C1orf122 C1orf141 C1orf159 C1orf162 C1orf167 C1orf174 C1orf21 C1orf21-DT C1orf216
C1orf220 C1orf226 C1orf35 C1orf50 C1orf52 C1orf54 C1orf74 C1QA C1QL1 C1QL4 C1QTNF1 C1QTNF12 C1QTNF5 C1QTNF6 C1QTNF7-AS1 C1QTNF8 C1R C1RL C1RL-AS1 C1S C2 C20orf141 C20orf203 C20orf204 C20orf96
C21orf58 C21orf91 C22orf23 C22orf31 C22orf39 C22orf42 C22orf46P C2CD2 C2CD2L C2CD3 C2CD5 C2orf15 C2orf42 C2orf68 C2orf69 C2orf69P4 C2orf76 C2orf80 C2orf92 C3 C3AR1 C3orf18 C3orf38 C3orf52 C3orf62
C3orf80 C3orf85 C3orf86P C4orf33 C4orf36 C4orf46 C5AR2 C5orf22 C5orf24 C5orf34 C5orf46 C5orf47 C5orf63 C6orf120 C6orf132 C6orf136 C6orf163 C6orf47 C6orf52 C6orf58 C6orf62 C6orf89 C7 C7orf25 C7orf78
C8G C8orf33 C8orf34 C8orf34-AS1 C8orf44 C8orf58 C8orf74 C8orf76 C8orf82 C9 C9orf152 C9orf163 C9orf43 C9orf72 C9orf78 C9orf85 CA1 CA11 CA12 CA13 CA14 CA3 CA5A CA5BP1 CA8
CAAP1 CAB39 CAB39L CABIN1 CABLES1 CABLES2 CABP1 CABP1-DT CABP4 CABYR CACNA1A CACNA1D CACNA1E CACNA1G-AS1 CACNA1I CACNA2D4 CACNB1 CACNB2 CACNB3 CACNB4 CACNG1 CACNG7 CACNG8 CACTIN CACUL1
CACYBP CAD CADM1 CADM2 CAGE1 CALB1 CALCB CALCOCO1 CALCOCO2 CALD1 CALHM2 CALHM3 CALM1 CALM2 CALM3 CALML4 CALN1 CALR CALR3 CALU CAMK1 CAMK1D CAMK2A CAMK2B CAMK2D
CAMK2G CAMK2N1 CAMK2N2 CAMK4 CAMKK1 CAMKK2 CAMKMT CAMKV CAMLG CAMP CAMSAP1 CAMSAP2 CAMSAP3 CAMTA1 CAMTA2 CAND1 CAND2 CANT1 CANX CAP1 CAP2 CAPG CAPN1 CAPN1-AS1 CAPN10
CAPN12 CAPN13 CAPN14 CAPN15 CAPN2 CAPN3 CAPN7 CAPN8 CAPN9 CAPNS1 CAPRIN1 CAPRIN2 CAPS CAPS2 CAPZA1 CAPZA2 CAPZB CARD10 CARD14 CARD16 CARD19 CARD6 CARD8 CARD8-AS1 CARF
CARHSP1 CARHSP1-DT CARM1 CARMIL1 CARMIL2 CARMIL3 CARNMT1 CARS1 CARS2 CARTPT CASC2 CASC3 CASKIN2 CASP1 CASP10 CASP2 CASP3 CASP4 CASP6 CASP7 CASP8 CASP8AP2 CASP9 CASQ1 CASS4
CAST CASTOR1 CASTOR3P CASZ1 CAT CATIP CATIP-AS1 CATSPER1 CATSPERD CATSPERE CATSPERG CATSPERQ CAV1 CAV2-DT CAVIN3 CBFA2T2 CBFA2T3 CBFB CBLB CBLL1 CBLL1-AS1 CBLN2 CBLN3 CBR3-AS1 CBR4
CBX2 CBX3 CBX3P2 CBX4 CBX5 CBX6 CBX7 CBX8 CBY1 CBY2 CBY3 CC2D1A CC2D1B CC2D2A CC2D2B CCAR2 CCAT2 CCDC102B CCDC106 CCDC107 CCDC112 CCDC117 CCDC12 CCDC120 CCDC121
CCDC122 CCDC124 CCDC125 CCDC126 CCDC13 CCDC13-AS1 CCDC136 CCDC137P1 CCDC138 CCDC14 CCDC140 CCDC142 CCDC146 CCDC146-AS1 CCDC148 CCDC149 CCDC15 CCDC150 CCDC154 CCDC157 CCDC158 CCDC159 CCDC162P CCDC163 CCDC167
CCDC171 CCDC174 CCDC175 CCDC18 CCDC180 CCDC181 CCDC183 CCDC186 CCDC191 CCDC194 CCDC198 CCDC24 CCDC25 CCDC28A CCDC28A-AS1 CCDC28B CCDC3 CCDC30 CCDC32 CCDC33 CCDC34 CCDC39-AS1 CCDC40 CCDC42 CCDC43
CCDC47 CCDC51 CCDC57 CCDC59 CCDC6 CCDC61 CCDC63 CCDC66 CCDC69 CCDC7 CCDC71 CCDC71L CCDC77 CCDC78 CCDC80 CCDC83 CCDC85C CCDC86 CCDC87 CCDC88A CCDC88B CCDC88C CCDC88C-DT CCDC9 CCDC90B
CCDC91 CCDC92 CCDC93 CCDC97 CCER2 CCHCR1 CCL15 CCL16 CCL17 CCL22 CCL23 CCL25 CCL26 CCL27 CCL3 CCL3L3 CCL5 CCM2 CCN3 CCN6 CCNA1 CCNA2 CCNB1 CCNB1IP1 CCNB2
CCNB3 CCNC CCND1 CCND2 CCND3 CCNDBP1 CCNE1 CCNE2 CCNF CCNG1 CCNG2 CCNH CCNI CCNI2 CCNJL CCNK CCNL1 CCNL2 CCNP CCNQ CCNT1 CCNT2 CCNY CCNYL1 CCPG1
CCR1 CCR10 CCR2 CCR4 CCR5 CCR5AS CCR6 CCR7 CCRL2 CCS CCT2 CCT3 CCT4 CCT5 CCT6B CCT6P1 CCT7 CCT8 CCZ1B CCZ1P1 CD101 CD101-AS1 CD151 CD160 CD163L1
CD164 CD19 CD1B CD200R1L CD209 CD22 CD226 CD244 CD27 CD27-AS1 CD274 CD276 CD28 CD2BP2 CD300A CD300C CD300LF CD320 CD33 CD34 CD36 CD37 CD3E CD4 CD40
CD44 CD46 CD47 CD48 CD5 CD52 CD53 CD55 CD58 CD59 CD6 CD63 CD63-AS1 CD68 CD7 CD70 CD72 CD74 CD79B CD80 CD81 CD82 CD83 CD83P1 CD84
CD86 CD8A CD9 CD93 CD99 CD99L2 CD99P1 CDADC1 CDC123 CDC14A CDC14B CDC16 CDC20 CDC23 CDC25A CDC25B CDC25C CDC26 CDC27 CDC34 CDC37 CDC37L1 CDC37L1-DT CDC42 CDC42BPA
CDC42BPB CDC42BPG CDC42EP3 CDC42EP4 CDC42SE1 CDC42SE2 CDC45 CDC50A CDC6 CDC7 CDC73 CDCA2 CDCA3 CDCA4 CDCA7 CDCA7L CDCA8 CDH1 CDH12 CDH13-AS2 CDH15 CDH17 CDH18 CDH20 CDH22
CDH23 CDH24 CDH26 CDH3 CDH4 CDH4-AS1 CDH7 CDHR1 CDHR2 CDHR3 CDIN1 CDIP1 CDIPT CDIPTOSP CDK1 CDK10 CDK11A CDK11B CDK12 CDK13 CDK15 CDK16 CDK17 CDK19 CDK2
CDK2AP1 CDK2AP2 CDK3 CDK4 CDK5 CDK5R2 CDK5RAP1 CDK5RAP2 CDK5RAP3 CDK5RAP3P1 CDK6 CDK6-AS1 CDK7 CDK9 CDKAL1 CDKL1 CDKL2 CDKL3 CDKN1A CDKN1B CDKN1C CDKN2A CDKN2AIP CDKN2B-AS1 CDKN2C
CDKN2D CDKN3 CDNF CDON CDONP1 CDPF1 CDR2 CDR2-DT CDRT4 CDS2 CDSN CDT1 CDV3 CDX2 CDYL CDYL2 CEACAM1 CEACAM16-AS1 CEACAM20 CEACAM21 CEACAM4 CEACAM7 CEACAM8 CEACAMP1 CEBPA
CEBPA-DT CEBPB-AS1 CEBPD CEBPG CEBPZ CEDORA CELA2A CELA2B CELF1 CELF2 CELF2-AS1 CELF2-AS2 CELF3 CELF5 CELF6 CELSR2 CELSR3 CEMIP2 CEMP1 CENATAC CEND1 CENPA CENPB CENPBD1P CENPC
CENPE CENPF CENPH CENPK CENPL CENPM CENPN CENPO CENPP CENPQ CENPS CENPS-CORT CENPT CENPU CENPV CENPW CEP104 CEP120 CEP126 CEP128 CEP131 CEP135 CEP152 CEP162 CEP164
CEP170 CEP19 CEP192 CEP20 CEP250 CEP290 CEP295 CEP295NL CEP350 CEP41 CEP44 CEP55 CEP57 CEP57L1 CEP63 CEP68 CEP70 CEP72 CEP76 CEP78 CEP83 CEP83-DT CEP85 CEP85L CEP89
CEP95 CEPT1 CER1 CERCAM CERK CEROX1 CERS1 CERS2 CERS3 CERS5 CERS6 CERT1 CES1 CES2 CES3 CETN2 CETN3 CETN3-AS1 CETP CFAP100 CFAP107 CFAP119 CFAP161 CFAP184 CFAP20
CFAP206 CFAP20DC CFAP210 CFAP221 CFAP251 CFAP263 CFAP276 CFAP298 CFAP298-TCP10L CFAP299 CFAP36 CFAP410 CFAP418 CFAP418-AS1 CFAP43 CFAP46 CFAP52 CFAP53 CFAP54 CFAP57 CFAP58 CFAP58-DT CFAP61 CFAP65 CFAP68
CFAP69 CFAP69P1 CFAP70 CFAP73 CFAP77 CFAP91 CFAP96 CFAP97 CFAP97D1 CFAP99 CFD CFDP1 CFH CFHR1 CFI CFL1 CFL1P1 CFL2 CFLAR CFLAR-AS1 CFP CGA CGAS CGB7 CGGBP1
CGN CGREF1 CGRRF1 CHAC1 CHAC2 CHAD CHAF1A CHAF1B CHAMP1 CHAT CHCHD1 CHCHD10 CHCHD2 CHCHD2P1 CHCHD3 CHCHD4 CHCHD4P1 CHCHD5 CHCHD6 CHCHD7 CHCT1 CHD1 CHD1L CHD2 CHD3
CHD4 CHD6 CHD7 CHD8 CHD9 CHD9NB CHDH CHEK1 CHEK2 CHERP CHFR CHGB CHI3L1 CHI3L2 CHIC2 CHID1 CHILL1 CHIT1 CHKA CHKB CHKB-CPT1B CHLSN CHM CHML CHMP1B
CHMP2A CHMP2B CHMP3 CHMP4A CHMP4B CHMP5 CHMP6 CHMP7 CHN2 CHORDC1 CHP1 CHPF CHPF2 CHPT1 CHRAC1 CHRD CHRDL1 CHRDL2 CHRM1 CHRM3 CHRM3-AS2 CHRNA1 CHRNA2 CHRNA3 CHRNA4
CHRNA5 CHRNA7 CHRNB1 CHRNB4 CHROMR CHST10 CHST11 CHST12 CHST2 CHST6 CHSY1 CHTF18 CHTF8 CHTOP CHUK CHURC1 CHURC1-FNTB CIAO1 CIAO2A CIAO2B CIAO3 CIAPIN1 CIART CIB1 CIB2
CIB3 CIBAR1 CIBAR1-DT CIC CIDEB CIDEC CIDECP1 CIITA CILP CILP2 CIMAP1B CIMAP3 CIMIP1 CIMIP2C CIMIP4 CIMIP5 CIMIP6 CINP CIP2A CIPC CIR1P2 CIRBP CIRBP-AS1 CIROZ CIRSR
CISD1 CISD2 CISD3 CISH CIT CITED2 CITED4 CIZ1 CKAP2 CKAP2-DT CKAP2L CKAP2LP1 CKAP5 CKB CKLF CKLF-CMTM1 CKMT1B CKMT2 CKMT2-AS1 CKS1B CKS2 CLASP1 CLASP2 CLASRP CLBA1
CLCA2 CLCA4-AS1 CLCC1 CLCF1 CLCN2 CLCN3 CLCN6 CLCN7 CLDN1 CLDN11 CLDN14 CLDN14-AS1 CLDN16 CLDN23 CLDN34 CLDN4 CLDN5 CLDN6 CLDN7 CLDND1 CLDND2 CLEC12A CLEC16A CLEC17A CLEC1A
CLEC1B CLEC2D CLEC3B CLEC4A CLEC4D CLEC4G CLEC4OP CLEC6A CLEC7A CLGN CLHC1 CLIC1 CLIC2 CLIC3 CLIC4 CLIC5 CLINT1 CLIP1 CLIP2 CLIP3 CLIP4 CLK1 CLK2 CLK3 CLK4
CLN3 CLN5 CLN6 CLN8 CLN8-AS1 CLNS1A CLNS1AP1 CLOCK CLP1 CLPB CLPP CLPS CLPSL1 CLPTM1 CLPTM1L CLPX CLSPN CLSTN3 CLTA CLTB CLTC CLTCL1 CLU CLUH CLUHP3
CLUL1 CLVS1 CLYBL CMAHP CMAS CMC1 CMC2 CMKLR1 CMKLR2 CMPK1 CMPK2 CMTM3 CMTM6 CMTR1 CMTR2 CNBD1 CNBD2 CNBP CNDP2 CNEP1R1 CNGA1 CNGA4 CNGB1 CNGB3 CNIH1
CNIH2 CNIH3 CNIH4 CNKSR1 CNN1 CNN2 CNNM1 CNNM2 CNOT1 CNOT10 CNOT11 CNOT12 CNOT2 CNOT3 CNOT4 CNOT4P1 CNOT6 CNOT6L CNOT7 CNOT8 CNOT9 CNP CNPPD1 CNPY1 CNPY2
CNPY3 CNPY4 CNR1 CNR2 CNRIP1 CNST CNTD1 CNTN2 CNTNAP2 CNTNAP4 CNTRL CNTROB COA1 COA3 COA4 COA5 COA6 COA6-AS1 COA8 COASY COCH COG1 COG2 COG3 COG4
COG5 COG7 COG8 COIL COL11A2P1 COL12A1 COL13A1 COL14A1 COL16A1 COL17A1 COL18A1 COL19A1 COL1A1 COL1A2 COL20A1 COL21A1 COL22A1 COL27A1 COL28A1 COL4A1 COL4A2 COL4A3 COL5A1 COL6A2 COL6A3
COL6A4P1 COL6A5 COL7A1 COL8A1 COL8A2 COL9A2 COL9A3 COLCA1 COLEC11 COLEC12 COLGALT1 COLGALT2 COLQ COMMD1 COMMD10 COMMD2 COMMD3 COMMD4 COMMD5 COMMD6 COMMD7 COMMD8 COMMD9 COMT COMTD1
COP1 COPA COPB1 COPB2 COPB2-DT COPE COPG1 COPG2 COPS2 COPS3 COPS4 COPS5 COPS6 COPS7A COPS7B COPS8 COPS8-DT COPS9 COPZ1 COPZ2 COQ10A COQ10B COQ2 COQ3 COQ4
COQ5 COQ6 COQ7-DT COQ8A COQ8B COQ9 CORIN CORIN-AS1 CORO1A CORO1B CORO1C CORO2A CORO2B CORO6 CORO7 CORO7-PAM16 COTL1 COX10 COX10-DT COX11 COX14 COX15 COX16 COX17 COX18
COX19 COX20 COX4I1 COX5A COX6A1 COX6A1P6 COX6B1 COX6C COX6CP14 COX6CP15 COX7A1 COX7A2 COX7A2L COX7C COX7CP3 COX8A COXFA4 COXFA4L2 COXFA4L3 CP CPAMD8 CPAP CPE CPEB2 CPEB2-DT
CPEB3 CPEB4 CPED1 CPLANE1 CPLANE2 CPLX1 CPLX2 CPN2 CPNE1 CPNE2 CPNE3 CPNE4 CPNE5 CPNE6 CPNE7 CPNE8 CPOX CPPED1 CPQ CPS1 CPSF1 CPSF2 CPSF3 CPSF4 CPSF4L
CPSF6 CPSF6P1 CPSF7 CPT1A CPT1B CPT1C CPT2 CPTP CPVL CPXM1 CR1 CR2 CRABP1 CRABP2 CRACD CRACDL CRACR2A CRACR2B CRADD CRADD-AS1 CRAMP1 CRAT CRB1 CRBN CRCP
CREB1 CREB3 CREB3L1 CREB3L2 CREB3L2-AS1 CREB3L3 CREB3L4 CREB5 CREBBP CREBL2 CREBRF CREBZF CREG1 CREG2 CRELD1 CRELD2 CREM CRIM1 CRIP1 CRIPT CRK CRKL CRLF1 CRLF2 CRLF3
CRLS1 CRMP1 CRNKL1 CROCC CROCC2 CROCCP2 CROT CRPP1 CRPPA-AS1 CRTAC1 CRTAM CRTAP CRTC1 CRTC2 CRTC3 CRTC3-AS1 CRY2 CRYAB CRYBA1 CRYBA2 CRYBB2P1 CRYBB3 CRYBG3 CRYL1 CRYM
CRYZ CRYZL1 CS CSAD CSE1L-DT CSF1 CSF1R CSF2RA CSF2RB CSF2RBP1 CSF3R CSGALNACT1 CSGALNACT2 CSGALNACT2-DT CSHL1 CSK CSKMT CSMD1 CSMD2 CSMD3 CSNK1A1 CSNK1D CSNK1E CSNK1G1 CSNK1G2
CSNK1G2-AS1 CSNK1G3 CSNK2A1 CSNK2A2 CSNK2B CSPG5 CSPP1 CSRNP1 CSRNP2 CSRP1 CSRP1-AS1 CSRP2 CST12P CST3 CST7 CSTF1 CSTF2 CSTF2T CSTF3 CSTF3-DT CSTPP1 CT62 CT66 CT69 CT75
CTAGE12P CTBP1 CTBP1-DT CTBP2 CTBS CTC1 CTCF CTCFL CTDNEP1 CTDP1 CTDSP1 CTDSP2 CTDSPL CTDSPL2 CTF2P CTH CTIF CTLA4 CTNNA1 CTNNA2 CTNNA3 CTNNAL1 CTNNB1 CTNNBIP1 CTNNBL1
CTNND1 CTNS CTPS1 CTR9 CTRB1 CTRB2 CTSA CTSB CTSC CTSD CTSF CTSG CTSH CTSO CTSV CTSW CTSZ CTTN CTTNBP2 CTU1 CTU2 CUBN CUEDC1 CUEDC2 CUL2
CUL3 CUL4A CUL5 CUL7 CUL9 CUTA CUTALP CUTC CUX1 CUX2 CWC15 CWC22 CWC25 CWC27 CWF19L1 CX3CR1 CXCL10 CXCL2 CXCL3 CXCL5 CXCL6 CXCL8 CXCL9 CXCR2 CXCR3
CXCR4 CXCR6 CXXC1 CXXC4 CXXC5 CXXC5-AS1 CYB561 CYB561A3 CYB561D1 CYB561D2 CYB5A CYB5B CYB5D1 CYB5D2 CYB5R1 CYB5R2 CYB5R3 CYB5R4 CYB5R5 CYBA CYBB CYBC1 CYC1 CYCS CYCSP3
CYCSP42 CYFIP1 CYFIP2 CYLD CYP11B1 CYP11B2 CYP19A1 CYP1A1 CYP1A2 CYP1B1 CYP1B1-AS1 CYP20A1 CYP26A1 CYP26B1 CYP27A1 CYP27B1 CYP2A7 CYP2C8 CYP2D8P CYP2E1 CYP2R1 CYP2S1 CYP2T1P CYP2W1 CYP3A5
CYP3A51P CYP46A1 CYP4F11 CYP4F2 CYP4F22 CYP4F36P CYP4F44P CYP4X1 CYP51A1 CYP51A1-AS1 CYP7B1 CYREN CYRIB CYSLTR2 CYSTM1 CYTH2 CYTH3 CYTH4 CYTIP CZIB CZIB-DT D2HGDH DAAM1 DAAM2 DAAM2-AS1
DAB1 DAB2 DACH2 DACT2 DACT3 DACT3-AS1 DAD1 DAG1 DAGLA DAGLB DALRD3 DANCR DAO DAP DAP-DT DAP3 DAPK1 DAPK3 DAPP1 DARS1 DARS1-AS1 DARS2 DAXX DAZAP1 DAZAP2
DBF4B DBI DBIL5P DBN1 DBNDD1 DBP DBR1 DBT DCAF1 DCAF11 DCAF12 DCAF13 DCAF15 DCAF16 DCAF17 DCAF4 DCAF5 DCAF6 DCAF7 DCAF8 DCAKD DCBLD1 DCBLD2 DCC DCD
DCDC1 DCHS2 DCK DCLK2 DCLK3 DCLRE1A DCLRE1B DCLRE1C DCN DCP1A DCP1B DCP2 DCPH1 DCPS DCTN1 DCTN1-AS1 DCTN2 DCTN3 DCTN4 DCTN5 DCTN6 DCTN6-DT DCTPP1 DCUN1D1 DCUN1D4
DCUN1D5 DCXR DCXR-DT DDA1 DDAH1 DDAH2 DDB1 DDB2 DDHD1 DDHD1-DT DDHD2 DDI2 DDIAS DDIT3 DDIT4 DDIT4-AS1 DDIT4L DDIT4L-AS1 DDN DDN-AS1 DDO DDOST DDR1 DDRGK1 DDX1
DDX10 DDX11 DDX11-AS1 DDX17 DDX18 DDX19A DDX19A-DT DDX19B DDX21 DDX23 DDX24 DDX25 DDX28 DDX31 DDX39A DDX39B DDX39B-AS1 DDX3X DDX3Y DDX4 DDX41 DDX42 DDX46 DDX47 DDX49
DDX5 DDX50 DDX51 DDX54 DDX55 DDX56 DDX59 DDX59-AS1 DDX6 DDX60 DDX60L DEAF1 DECR1 DECR2 DEDD DEDD2 DEF6 DEF8 DEFA6 DEFB119 DEFB129 DEGS1 DEK DELE1 DELEC1
DENND10 DENND1A DENND1B DENND1C DENND2A DENND2B DENND2C DENND2D DENND3 DENND3-AS1 DENND4A DENND4B DENND4C DENND5A DENND6A DENND6A-DT DENND6B DENR DEPDC1B DEPDC4 DEPDC5 DEPDC7 DEPP1 DERA DERL1
DERL2 DERL3 DESI1 DESI2 DET1 DEXI DFFA DFFB DGAT1 DGAT2 DGAT2-DT DGCR10 DGCR11 DGCR2 DGCR6L DGCR8 DGKA DGKB DGKD DGKE DGKG DGKH DGKI DGKQ DGKZ
DGLUCY DGUOK DGUOK-AS1 DHCR24 DHCR7 DHCR7-DT DHDDS DHDH DHODH DHPS DHRS1 DHRS11 DHRS12 DHRS13 DHRS3 DHRS4 DHRS4-AS1 DHRS4L2 DHRS7 DHRS7B DHRS9 DHTKD1 DHX15 DHX16 DHX29
DHX30 DHX33 DHX34 DHX35 DHX36 DHX37 DHX38 DHX40 DHX57 DHX58 DHX8 DHX9 DIABLO DIAPH1 DIAPH1-AS1 DIAPH2 DIAPH3 DICER1 DICER1-AS1 DIDO1 DIMT1 DIMT1P1 DIO1 DIO2 DIP2A
DIP2B DIP2C DIPK1A DIPK1B DIPK1C DIPK2A DIS3 DIS3L DIS3L-AS1 DIS3L2 DISC1 DISP2 DISP3 DIXDC1 DKC1 DKFZP434A062 DKK2 DKK3 DKKL1 DLAT DLC1 DLD DLEC1 DLEU2 DLG1
DLG2 DLG3 DLG4 DLG5 DLGAP1 DLGAP1-AS4 DLGAP1-AS6 DLGAP2 DLGAP3 DLGAP4 DLGAP4-AS1 DLGAP5 DLK1 DLK2 DLL1 DLL3 DLL4 DLST DLX1 DLX2-DT DLX4 DLX6 DMAC2 DMAC2L DMAP1
DMBX1 DMD DMGDH DMKN DMP1-AS1 DMPK DMRT2 DMRTA2 DMTF1 DMTF1-AS1 DMWD DMXL1 DMXL2 DNA2 DNAAF1 DNAAF10 DNAAF11 DNAAF19 DNAAF2 DNAAF3 DNAAF3-AS1 DNAAF4 DNAAF4-CCPG1 DNAAF5 DNAAF8
DNAH1 DNAH11 DNAH14 DNAH17 DNAH2 DNAH5 DNAH6 DNAH7 DNAH9 DNAI1 DNAI3 DNAI4 DNAI7 DNAJA2 DNAJA2-DT DNAJA3 DNAJA4 DNAJB1 DNAJB11 DNAJB12 DNAJB14 DNAJB2 DNAJB4 DNAJB5 DNAJB5-DT
DNAJB6 DNAJB6P8 DNAJB9 DNAJC1 DNAJC10 DNAJC11 DNAJC13 DNAJC14 DNAJC16 DNAJC17 DNAJC18 DNAJC19 DNAJC2 DNAJC21 DNAJC24 DNAJC25 DNAJC25-GNG10 DNAJC27 DNAJC27-AS1 DNAJC28 DNAJC3 DNAJC3-DT DNAJC4 DNAJC6 DNAJC7
DNAJC8 DNAJC9-AS1 DNAL1 DNAL4 DNALI1 DNASE1 DNASE2 DNHD1 DNLZ DNM1 DNM1L DNM2 DNMBP DNMT1 DNMT3A DNMT3B DNPEP DNPEP-AS1 DNPH1 DNTTIP1 DNTTIP2 DOC2A DOCK10 DOCK11 DOCK2
DOCK4 DOCK5 DOCK6 DOCK7 DOCK7-DT DOCK8 DOCK8-AS1 DOCK9 DOHH DOK1 DOK2 DOK3 DOK4 DOK5 DOLK DOLPP1 DONSON DOP1A DOP1B DORIP1 DOT1L DPAGT1 DPEP1 DPEP2 DPF1
DPF2 DPH1 DPH2 DPH3 DPH5 DPH5-DT DPH6 DPH6-DT DPH7 DPM1 DPM2 DPM3 DPP3 DPP4 DPP6 DPP8 DPP9 DPP9-AS1 DPRX DPY19L1 DPY19L2P2 DPY19L2P5 DPY19L3 DPY19L3-DT DPY19L4
DPY30 DPYD DPYD-AS1 DPYS DPYSL2 DPYSL5 DQX1 DR1 DRAM1 DRAM2 DRAP1 DRAXIN DRC1 DRC10 DRC11 DRC11L DRC12 DRC2 DRC3 DRC4 DRC5 DRC8 DRC9 DRD1 DRD2
DRD3 DRG1 DRG2 DROSHA DSC2 DSC3 DSCAM DSCAML1 DSCC1 DSCR9 DSE DSN1 DSP DSP-AS1 DST DSTNP2 DSTYK DTD1 DTD2 DTHD1 DTL DTNA DTNB DTNBP1 DTWD1
DTWD1P1 DTWD2 DTX3L DTX4 DTYMK DUOXA1 DUS1L DUS2 DUS3L DUS4L DUSP10 DUSP11 DUSP12 DUSP13B DUSP14 DUSP15 DUSP16 DUSP18 DUSP2 DUSP22 DUSP23 DUSP28 DUSP3 DUSP4 DUSP5
DUSP6 DUSP7 DUT DUT-AS1 DUX4L17 DVL1 DVL2 DXO DYM DYNC1H1 DYNC1I2 DYNC1LI1 DYNC1LI2 DYNC1LI2-DT DYNC2H1 DYNC2I1 DYNC2I2 DYNC2LI1 DYNLL1 DYNLL2 DYNLRB1 DYNLRB2 DYNLT1 DYNLT2 DYNLT2B
DYNLT3 DYRK1A DYRK1B DYRK2 DYRK3 DYRK3-AS1 DYRK4 DYSF DZANK1 DZIP1L DZIP3 E2F3 E2F4 E2F5 E2F6 E2F7 E2F8 E4F1 EAF1 EAF2 EAPP EARS2 EBAG9 EBAG9P1 EBF1
EBF3 EBF4 EBI3 EBLN3P EBNA1BP2 EBP EBPL ECD ECE1 ECE2 ECH1 ECHDC1 ECHDC2 ECI1 ECI2 ECM2 ECPAS ECSIT ECT2 EDC3 EDC4 EDEM1 EDEM2 EDEM3 EDF1
EDN1 EDRF1 EEA1 EED EEF1A1 EEF1A1P23 EEF1A1P45 EEF1A1P47 EEF1A2 EEF1AKMT1 EEF1AKMT2 EEF1AKMT3 EEF1B2 EEF1B2P5 EEF1B2P7 EEF1D EEF1DP7 EEF1E1 EEF2 EEF2K EEF2KMT EEFSEC EEIG1 EEIG2 EEPD1
EFCAB11 EFCAB12 EFCAB13 EFCAB14 EFCAB5 EFCAB6 EFCAB6-DT EFCAB7 EFCAB8 EFCAB9 EFCC1 EFEMP2 EFHB EFHC1 EFHD1 EFHD2 EFL1 EFNA1 EFNA3 EFNA4 EFNA5 EFNB1 EFR3B EFTUD2 EGF
EGFL7 EGFL8 EGFLAM-AS1 EGFLAM-AS4 EGFLAM-AS5 EGLN2 EGLN3 EGOT EGR1 EGR2 EGR4 EHBP1 EHBP1L1 EHD1 EHD3 EHD4 EHF EHHADH EHMT1 EHMT2 EI24 EID1 EID3 EIF1 EIF1AD
EIF1AX EIF1B EIF1P4 EIF2A EIF2AK1 EIF2AK3 EIF2AK3-DT EIF2AK4 EIF2B1 EIF2B2 EIF2B3 EIF2B4 EIF2B5 EIF2D EIF2S1 EIF2S3 EIF3B EIF3D EIF3E EIF3EP1 EIF3F EIF3G EIF3H EIF3I EIF3IP2
EIF3J EIF3J-DT EIF3K EIF3L EIF3M EIF4A1 EIF4A2 EIF4B EIF4E EIF4E2 EIF4E2P1 EIF4E3 EIF4EBP1 EIF4EBP3 EIF4ENIF1 EIF4EP4 EIF4G1 EIF4G2 EIF4G3 EIF4H EIF5 EIF5A EIF5A2 EIF5B EIPR1
ELAC1 ELAC2 ELANE ELAPOR1 ELAPOR2 ELAVL1 ELAVL4 ELF1 ELF2 ELF3 ELF4 ELFN1 ELK4 ELL ELL2 ELL3 ELMO1 ELMO2 ELMO3 ELMOD1 ELMOD2 ELMOD3 ELN ELN-AS1 ELOA
ELOA-AS1 ELOB ELOC ELOF1 ELOVL1 ELOVL2 ELOVL2-AS1 ELOVL5 ELOVL6 ELOVL7 ELP1 ELP2 ELP3 ELP4 ELP4-AS1 ELP5 ELP6 ELSPBP1 EMB EMC1 EMC1-AS1 EMC10 EMC2 EMC3 EMC4
EMC7 EMC8 EMC9 EMD EME1 EME2 EMG1 EMG1-1 EMID1 EMILIN1 EMILIN2 EML1 EML2 EML3 EML4 EML5 EML6 EMP1 EMP3 EMSY EMSY-DT EMX2OS ENC1 ENDOD1 ENDOG
ENDOV ENKD1 ENKUR ENO1 ENO1-AS1 ENO2 ENO3 ENO4 ENOPH1 ENOSF1 ENOX2 ENPP3 ENPP6 ENPP7 ENSA ENSG00000004866 ENSG00000063587 ENSG00000064489 ENSG00000093100 ENSG00000100101 ENSG00000103472 ENSG00000105694 ENSG00000105793 ENSG00000111671 ENSG00000111780
ENSG00000111850 ENSG00000115239 ENSG00000116957 ENSG00000120341 ENSG00000120709 ENSG00000122043 ENSG00000124224 ENSG00000124593 ENSG00000125514 ENSG00000128438 ENSG00000130703 ENSG00000132204 ENSG00000133808 ENSG00000133961 ENSG00000136315 ENSG00000139323 ENSG00000140650 ENSG00000141858 ENSG00000144455 ENSG00000145391 ENSG00000145979 ENSG00000148362 ENSG00000149557 ENSG00000150526 ENSG00000151067
ENSG00000151327 ENSG00000154874 ENSG00000156273 ENSG00000157306 ENSG00000158169 ENSG00000159216 ENSG00000159239 ENSG00000159712 ENSG00000162840 ENSG00000163156 ENSG00000163602 ENSG00000164053 ENSG00000164616 ENSG00000166272 ENSG00000166848 ENSG00000167774 ENSG00000167807 ENSG00000168852 ENSG00000169075 ENSG00000169084 ENSG00000169093 ENSG00000169253 ENSG00000170647 ENSG00000170919 ENSG00000171570
ENSG00000171714 ENSG00000173366 ENSG00000173954 ENSG00000174403 ENSG00000174680 ENSG00000174715 ENSG00000174840 ENSG00000175170 ENSG00000175779 ENSG00000175841 ENSG00000176007 ENSG00000176124 ENSG00000176222 ENSG00000176659 ENSG00000176700 ENSG00000176882 ENSG00000176912 ENSG00000176923 ENSG00000177337 ENSG00000177738 ENSG00000178636 ENSG00000178734 ENSG00000179038 ENSG00000179082 ENSG00000179141
ENSG00000179899 ENSG00000180071 ENSG00000180385 ENSG00000180663 ENSG00000181097 ENSG00000181135 ENSG00000181222 ENSG00000181227 ENSG00000182000 ENSG00000182057 ENSG00000182257 ENSG00000182621 ENSG00000182921 ENSG00000183055 ENSG00000183674 ENSG00000184188 ENSG00000184220 ENSG00000184414 ENSG00000184423 ENSG00000184617 ENSG00000185168 ENSG00000185960 ENSG00000186152 ENSG00000186184 ENSG00000186301
ENSG00000186369 ENSG00000186448 ENSG00000186854 ENSG00000187481 ENSG00000187695 ENSG00000188002 ENSG00000188185 ENSG00000188223 ENSG00000188365 ENSG00000188850 ENSG00000196096 ENSG00000196295 ENSG00000196605 ENSG00000196741 ENSG00000196826 ENSG00000196951 ENSG00000197099 ENSG00000197182 ENSG00000197536 ENSG00000197794 ENSG00000197912 ENSG00000197943 ENSG00000198106 ENSG00000198211 ENSG00000198923
ENSG00000198948 ENSG00000199906 ENSG00000200084 ENSG00000200832 ENSG00000201533 ENSG00000201628 ENSG00000202344 ENSG00000202360 ENSG00000203321 ENSG00000203397 ENSG00000203413 ENSG00000203441 ENSG00000203497 ENSG00000203546 ENSG00000203709 ENSG00000203761 ENSG00000203804 ENSG00000204011 ENSG00000204055 ENSG00000204060 ENSG00000204183 ENSG00000204685 ENSG00000204709 ENSG00000204860 ENSG00000205018
ENSG00000205100 ENSG00000205534 ENSG00000205622 ENSG00000205716 ENSG00000206145 ENSG00000206417 ENSG00000206976 ENSG00000211674 ENSG00000212572 ENSG00000213026 ENSG00000213046 ENSG00000213089 ENSG00000213153 ENSG00000213159 ENSG00000213160 ENSG00000213194 ENSG00000213201 ENSG00000213204 ENSG00000213205 ENSG00000213228 ENSG00000213247 ENSG00000213300 ENSG00000213430 ENSG00000213433 ENSG00000213608
ENSG00000213620 ENSG00000213642 ENSG00000213713 ENSG00000213740 ENSG00000213763 ENSG00000213888 ENSG00000213904 ENSG00000214041 ENSG00000214106 ENSG00000214145 ENSG00000214189 ENSG00000214264 ENSG00000214347 ENSG00000214369 ENSG00000214439 ENSG00000214546 ENSG00000214578 ENSG00000214759 ENSG00000214796 ENSG00000214815 ENSG00000214900 ENSG00000214908 ENSG00000215067 ENSG00000215154 ENSG00000215283
ENSG00000215381 ENSG00000215418 ENSG00000215440 ENSG00000215447 ENSG00000215464 ENSG00000215483 ENSG00000215589 ENSG00000215790 ENSG00000215838 ENSG00000215871 ENSG00000215873 ENSG00000215878 ENSG00000215893 ENSG00000215909 ENSG00000216331 ENSG00000216347 ENSG00000216523 ENSG00000216624 ENSG00000216663 ENSG00000216710 ENSG00000216775 ENSG00000216913 ENSG00000217495 ENSG00000217718 ENSG00000217801
ENSG00000218180 ENSG00000218313 ENSG00000219163 ENSG00000219190 ENSG00000219273 ENSG00000219329 ENSG00000219391 ENSG00000219491 ENSG00000219582 ENSG00000219666 ENSG00000219682 ENSG00000219784 ENSG00000219992 ENSG00000219993 ENSG00000220347 ENSG00000220377 ENSG00000220446 ENSG00000220804 ENSG00000220871 ENSG00000220913 ENSG00000220937 ENSG00000221031 ENSG00000221562 ENSG00000221990 ENSG00000222174
ENSG00000223282 ENSG00000223401 ENSG00000223403 ENSG00000223473 ENSG00000223475 ENSG00000223478 ENSG00000223485 ENSG00000223508 ENSG00000223539 ENSG00000223546 ENSG00000223562 ENSG00000223586 ENSG00000223599 ENSG00000223624 ENSG00000223635 ENSG00000223653 ENSG00000223721 ENSG00000223725 ENSG00000223734 ENSG00000223741 ENSG00000223745 ENSG00000223782 ENSG00000223797 ENSG00000223799 ENSG00000223813
ENSG00000223869 ENSG00000223935 ENSG00000223951 ENSG00000224001 ENSG00000224032 ENSG00000224043 ENSG00000224063 ENSG00000224078 ENSG00000224086 ENSG00000224117 ENSG00000224136 ENSG00000224157 ENSG00000224167 ENSG00000224195 ENSG00000224301 ENSG00000224311 ENSG00000224321 ENSG00000224358 ENSG00000224365 ENSG00000224367 ENSG00000224403 ENSG00000224418 ENSG00000224427 ENSG00000224442 ENSG00000224465
ENSG00000224467 ENSG00000224476 ENSG00000224505 ENSG00000224565 ENSG00000224579 ENSG00000224614 ENSG00000224616 ENSG00000224666 ENSG00000224669 ENSG00000224700 ENSG00000224702 ENSG00000224711 ENSG00000224769 ENSG00000224786 ENSG00000224806 ENSG00000224829 ENSG00000224836 ENSG00000224858 ENSG00000224861 ENSG00000224888 ENSG00000224897 ENSG00000224968 ENSG00000224978 ENSG00000224981 ENSG00000225122
ENSG00000225138 ENSG00000225142 ENSG00000225185 ENSG00000225205 ENSG00000225259 ENSG00000225302 ENSG00000225365 ENSG00000225386 ENSG00000225387 ENSG00000225402 ENSG00000225407 ENSG00000225415 ENSG00000225416 ENSG00000225463 ENSG00000225506 ENSG00000225511 ENSG00000225551 ENSG00000225632 ENSG00000225639 ENSG00000225642 ENSG00000225670 ENSG00000225675 ENSG00000225678 ENSG00000225720 ENSG00000225742
ENSG00000225746 ENSG00000225760 ENSG00000225795 ENSG00000225806 ENSG00000225808 ENSG00000225850 ENSG00000225864 ENSG00000225870 ENSG00000225879 ENSG00000225885 ENSG00000225914 ENSG00000225938 ENSG00000225943 ENSG00000225975 ENSG00000225978 ENSG00000225981 ENSG00000226025 ENSG00000226057 ENSG00000226072 ENSG00000226117 ENSG00000226133 ENSG00000226161 ENSG00000226200 ENSG00000226212 ENSG00000226213
ENSG00000226243 ENSG00000226284 ENSG00000226301 ENSG00000226314 ENSG00000226342 ENSG00000226410 ENSG00000226419 ENSG00000226420 ENSG00000226435 ENSG00000226441 ENSG00000226499 ENSG00000226510 ENSG00000226553 ENSG00000226641 ENSG00000226652 ENSG00000226659 ENSG00000226693 ENSG00000226723 ENSG00000226747 ENSG00000226773 ENSG00000226801 ENSG00000226803 ENSG00000226853 ENSG00000226864 ENSG00000226942
ENSG00000226944 ENSG00000226949 ENSG00000226999 ENSG00000227014 ENSG00000227016 ENSG00000227028 ENSG00000227036 ENSG00000227087 ENSG00000227096 ENSG00000227180 ENSG00000227195 ENSG00000227215 ENSG00000227247 ENSG00000227262 ENSG00000227382 ENSG00000227383 ENSG00000227398 ENSG00000227453 ENSG00000227486 ENSG00000227492 ENSG00000227495 ENSG00000227508 ENSG00000227538 ENSG00000227540 ENSG00000227543
ENSG00000227573 ENSG00000227590 ENSG00000227663 ENSG00000227671 ENSG00000227706 ENSG00000227742 ENSG00000227766 ENSG00000227773 ENSG00000227775 ENSG00000227803 ENSG00000227835 ENSG00000227838 ENSG00000227862 ENSG00000227910 ENSG00000227938 ENSG00000228007 ENSG00000228015 ENSG00000228019 ENSG00000228043 ENSG00000228044 ENSG00000228074 ENSG00000228082 ENSG00000228085 ENSG00000228095 ENSG00000228111
ENSG00000228125 ENSG00000228143 ENSG00000228144 ENSG00000228146 ENSG00000228175 ENSG00000228201 ENSG00000228234 ENSG00000228236 ENSG00000228265 ENSG00000228274 ENSG00000228288 ENSG00000228293 ENSG00000228318 ENSG00000228323 ENSG00000228327 ENSG00000228364 ENSG00000228366 ENSG00000228393 ENSG00000228404 ENSG00000228430 ENSG00000228453 ENSG00000228464 ENSG00000228477 ENSG00000228512 ENSG00000228536
